# KLF16 (KLF transcription factor 16) (part 1 of 4)

Organism: Homo sapiens
Source: GTRD 20.06
Method: at least one ChIP-seq meta-cluster of the factor in the promoter, -1000 to +100 bp from the transcription start site

Bound genes (10000):
BRF1, KPNB1, UBOX5, NBPF25P, POR, PSME3, ENSG00000248587, ALG1, ENSG00000257800, PSMB7, KCTD9, RCOR1, TRIP10, KIAA2013, MAN2B2, NDUFA6-DT, OXR1, SDCBP, MSH5-SAPCD1, ZBBX, SLC37A4, CORO7, MRPS18C, SLC25A28, NEPRO-AS1,
SHOC2, SP4, FAM3C, ENSG00000159216, AC073333.1, GAR1-DT, FAM86EP, UBA5, AC009403.2, ENSG00000268790, REV3L, HJURP, ENSG00000231294, MEIS2, LOC105379327, CTNNA1-AS1, HIBCH, ATAT1, CENPS-CORT, ZSCAN32, DNAJB6, AP001107.3, STAG1, ENSG00000220347, LRRC47,
SAXO1, CBLC, GLOD4, ENSG00000230647, ENSG00000213228, ENSG00000267416, FKBP14, C11orf21, CCNE1, HERC1, BLOC1S1, NME1, MRPL33, U2AF1L4, ENSG00000231170, MICAL2, STK16, FKBP1A, ENSG00000242797, TYMS, ENSG00000238290, KANSL3, ENSG00000262099, SESN2, RBM8A,
RPS6KA3, COG8, AGXT, TTC16, GSTCD, GLUL, POU2F1, MRPS26, ATP6V1A, MEAK7, LINC02454, ENSG00000260057, USP4, ADRM1, CBR1, ENSG00000279035, LINC01409, AC137590.2, ENSG00000235214, TRIM25, DDX21, TRIM65, AL360012.1, ENSG00000158747, KLF7,
ZNF485, ZNF473-AS1, SEC62, MIRLET7I, ENSG00000263620, HMGN3, GSTO2, ENSG00000265008, AP003498.1, ZNF615, ATP5MF, MUC1, VWA8-AS1, HSD17B2, ENSG00000260729, AKTIP, PTPN18, G3BP1, MAFTRR, WFDC3, ABCA7, MRPL39, HTRA2, GSTO1, DDX23,
RFNG, ABHD13, SARDH, MAP3K11, AC005972.1, PIP4P1, RAE1, STX1B, EIF4E3, CATSPERD, DEPDC4, STRA6, UBA6-DT, DAPK3, FAM161B, USHBP1, CNOT11, ENSG00000254791, SDCBP2, SIL1, KDM4D, ZC3H10, PTDSS1, RPL36A, ARPC3,
ASF1B, ENSG00000279259, PRKRA, CCDC177, BTBD19, AC010327.5, DNAJC27, LINC02210-CRHR1, ENSG00000230124, ZNRF1, CNTNAP1, SPEF1, PGGT1B, RTL10, AC078962.3, MANSC1, BTF3L4, NCAM1-AS2, TRNP1, TPR, ENSG00000279565, ENOSF1, ZNF653, LOC124904769, ZFTRAF1,
C14orf39, ZHX1-C8orf76, TSR1, C1D, SLC25A25, ABLIM3, ING2, FDFT1, CIRSR, TGFBR3L, SHROOM1, INSR, ANGEL1, PPP6R1, WDR6, HHEX, FAM86JP, SBF2, RBPJL, ATG10, ERI2, IGF1R, TBX3, TAB1, URB2,
ANXA2R, RNU6-745P, FOXN2, CKMT2-AS1, RSRC1, ENSG00000228175, LHX3, DGKE, ENSG00000275646, SCAANT1, CKLF-CMTM1, ARMH3, BACH2, DUSP15, STRADA, TTC14-DT, TMEM37, TIPARP, ENSG00000260352, ZMYM6, ENSG00000270775, ENSG00000280607, CACTIN, CABLES2, SKAP2,
AL139384.2, ENSG00000238279, TGDS, MAP3K4, ENSG00000277427, NELFCD, BRD4, ASCC2, TM2D3, LINC01270, LOC105370047, CHAC1, XPOTP1, ING5, ENSG00000214826, EPS8L3, SLC38A6, HOOK2, RN7SL736P, UMAD1, TMEM167B-DT, LILRA2, TULP4, PSMD11, USF2,
DAB1, ACOX3, LINC01635, ENSG00000274823, DDX18, LOC100128362, SURF1, OTUD1, KIAA0586, ZC3HC1, ENSG00000196605, TMEM181, UHRF2, NRAV, TMEM11, LINC02772, ZBTB4, LOC124901582, AC020559.1, THBS3, HECTD4, NGLY1, ALDH1L1, SDAD1P1, TGFA,
KLHL11, AP1G2, ENSG00000253882, RAD52, TSTD2, HELQ, PRELID1, ZCCHC7, PYCR3, L3HYPDH, SVIL-AS1, SEC24A, FDXR, MIR22HG, CORO6, MIR4729, PFDN4, RPUSD1, METTL16, HOXB5, GTF2A2, CHCHD2, CSTF3, CCNYL1, MEGF8,
EIF5A, PEDS1, UBA6, EARS2, GTPBP4, TOR1AIP1, HELB, FZD9, PRDX3, COG1, RNY4P10, HS3ST3A1, RNU7-55P, CEBPB, CCDC107, ENSG00000234509, HEMGN, ENSG00000182621, ZNF468, ABCF2, PDK2, FBXL17, DMTF1, TNFAIP1, ENSG00000249216,
AL590666.3, ACAD10, ZNF138, OTUB1, PPP1R3B, ENSG00000255864, VPS13B, UCHL5, ENSG00000234688, SLC25A16, EFCAB11, SLC25A10, DMKN, ABHD5, SNX7, RFC4, FDX2, MIS18A, RBM27-POU4F3, ABCE1, TAF6L, AL049780.2, DOK6, HMBS, SENP7,
PDIK1L, TIGD2, TMC6, TSLIG3C, NOTCH2, PABPC4, CCT6A, RAD54L, RNF170, BCL2L12, PIN1-DT, ZNF433-AS1, KRABD3, ARID5B, CCDC134, FRG1BP, LOC124906348, ARPC4-TTLL3, RPL5, TYMP, RNASEK, KIAA0232, RECQL5, DLL3, AL359711.2,
VRTN, ENSG00000229498, NQO2, ARHGAP4, SPRING1, RPL35AP17, DTD2, MLEC, ATPAF2, MZT1, POLR1B, ARMCX5, WDR62, C1orf174, TMEM259, LRRC42, HDAC2, ENSG00000205534, ERICH1, PRPF40A, GABPA, AL162311.3, GOT2, SRRM2, HERC2P2,
MRPS2, PPL, GTF2F2, CIDECP1, RFXANK, ENSG00000280277, SNORA57, AC145207.7, GUF1, AC068389.2, AP1G1, AL139288.1, NPDC1, IKZF4, PCDH9, CBLL1-AS1, DYM, PEX10, GRAMD1A, HEXD, AL162258.2, CASP3, TMCC1, LINC02762, FRA10AC1,
ALG6, CRYZL1, ALG5, PIAS4, HSPB2, BDNF, ENSG00000225046, PRAME, PSCA, KCTD7, PPP1R14B, AC010504.1, SRP72, ENSG00000280233, LOC124907890, GFM1, GNAT1, CTSB, AC022364.1, CYB5R4, SPOUT1, PAQR9, KCNC3, ETV5, TPK1,
KYAT1, ZNF165, PNRC1, ENSG00000258665, METTL13, VPS4A, BX323046.1, KMT5B, ACOT1, LINC02615, WDR73, ENSG00000281808, SPHK1, HSD17B6, RERG, LOC124904522, ENKUR, TMSB10, GOLGA5, NR2C1, MIR1265, CCDC86, ENSG00000257065, AQP8, AC104662.2,
UCKL1, NDUFB6, DESI2, KCNIP3, WASHC5, ENSG00000254233, AHI1, MGST3, MED13, GAB3, MBD5, PIGZ, GPR17, UQCC6, TRIM69, ATP5PB, PDS5B, PSMC3IP, SLC39A6, ULBP1, MAPK1, SNHG3, TERF2, DSC2, C1QL4,
MRPL27, TNFRSF8, TMEM9, MPG, CTNNBL1, ENSG00000267477, ZNF607, HDAC6, AL132711.1, KCNC4, TYW1B, TMSB4XP4, NSD2, NDUFS3, Metazoa_SRP, ENSG00000233797, ZNF594-DT, CD2BP2, MTARC2, CD101-AS1, RCL1, MEX3C, SLC16A13, SLC12A9, LRRC57,
ERLIN1, SLC35E2B, CBS, ATG4D, PLSCR1, CDH2, DYRK3, CRHR1, ZNF81, TCTN3, BCKDHA, ANKFY1, ENDOV, CDIP1, MRPL54, C9, H3C10, EXOSC6, CFL1, ENSG00000283245, TEX261, VPS37A, GH1, DHCR7-DT, CLU,
PASK, DNM3, MAP4, PKP4-AS1, ENSG00000115239, ANXA2, SQLE-DT, EMB, AP2S1, RAB33B, ENSG00000142539, AC021016.3, CHPF, SDC1, METTL2B, LOC105377329, AC126696.1, ADGRE5, ENSG00000257355, CLDN1, NHERF2, ENSG00000232098, ASIC3, SREBF2, PSME2,
PRDX6, ENSG00000248821, BORA, PNRC1-DT, C5orf22, ENSG00000267140, NKPD1, WWC2-AS1, SLC9D1, MIR759, ENSG00000227773, ENSG00000276141, ROM1, HEMK2, UBE3D, SNAPC2, APMAP, TIGIT, ANKRD46, DYNLT2B, WARS1, GPR108, CPD, MYO1B, AP001062.2,
AFF4-DT, ENSG00000246250, GARS1, HSPE1-MOB4, HBP1, RAD23B, WHAMM, ENSG00000239899, SNHG17, PCBP1-AS1, ENSG00000261067, FAM241A, LANCL2, AC093766.1, ROBO3, RPAP1, RABGAP1, MIR3124, AP3S2, LOC101927822, EIF1AX, MRPS18B, CDK6, ENTPD6, ESCO1,
GADD45A, ABHD14A, AC133550.3, CFAP410, ENSG00000215067, HPX, TIMM10B, ETV4, DHRS7B, PDE8A, AC068025.1, NAA38, PLEKHF2, TRGV3, ZNF271P, ENSG00000227706, ZFAS1, ALDH1A2, ZNF654, AFG2A, ENSG00000206828, PPIB, DZIP3, HGD, SLC39A13,
USP2, ST20, TKFC, CA12, SPOCD1, ZNF25-DT, RMDN1, ENSG00000259775, PSMD10, WDR72, NDUFV3, RESF1, SRSF3, LRRC75B, ECH1, NUDT16-DT, ZNF484, DNAJB12, NUDT9, LOC124902280, AC123595.2, PIGF, GOLT1A, ENSG00000124224, ABCC5,
DNAJB1, RIDA, SLCO2B1, RNU1-38P, ENSG00000220871, ARHGAP24, ENSG00000279491, ENSG00000203761, NPAS1, EPS8, ENTREP3, NDUFC2-KCTD14, SRSF9, CFAP65, ENSG00000273674, GNG4, KDM7A, TOE1, ENSG00000272205, SLC25A11, ID2, RIOK1, C1QTNF6, CWF19L1, CEP89,
DAB2, AP003031.1, ENSG00000224086, PYGO1, AC013565.3, TAP1, SEPTIN7P9, PPP1CA, ELMOD3, DENND1C, ENSG00000278952, GON7, TRAPPC11, SMG7, LINC01775, IFT74-AS1, RALA, ENSG00000224032, UPF3B, TAF11, ENSG00000244036, C7, MIR3180-5, ENSG00000228350, CDC37L1-DT,
SLC6A6, ZBTB9, SEL1L3, RNF220, CIRBP, STK4, ENSG00000259130, AC133919.2, ENSG00000278144, A1BG, ERCC4, ABCC4, MSH5, SQSTM1, MRPL41, PRMT5-DT, MDK, AHCYL1, GCK, AK3, ENSG00000272146, HUNK, LINC02800, C9orf72, DNHD1,
RHOBTB3, TACO1, COSMOC, PNPLA7, TPRA1, PRPSAP1, USP47, ASNS, MARF1, ITPR1, DNAI1, SRBD1, ENSG00000268750, CAMTA2, VIRMA-DT, AC073842.2, LIPT1, SLC29A3, ARL2, AC245014.1, ZNF385A, SH3GL1, PIEZO1, CCDC171, CDC123,
SULT2A1, RNU4-92P, HCP5, MAP2, EML3, ENSG00000281348, LPXN, PLK3, SNORA17B, NUDT18, DTD1, CASC3, WIPI1, DGAT1, WTAP, MDM2, MAGED2, PITRM1, WDR53, TRMT2A, FOXRED1, SEC1P, TMX3, NOCT, BEND3,
NBPF12, HDHD2, ATP6V1FP1, UQCRH, NR2C2, CES3, NR2F2, PXMP2, ANKRD40, NPHS1, ENSG00000230438, ENOX2, PLPP1, UBE2D1, GMIP, AC015802.4, ACAP2, LOC100420879, NT5C2, SPSB3, SNAI1, CDKAL1, ENSG00000197912, RASSF2, NAA20,
CCDC159, C11orf65, LAMC1, LOC101929566, LINC00339, TK2, B3GALT6, FRG1HP, SPATA4, DBP, CTNNAL1, MED29, NBAS, MED28-DT, TCAF1, ENSG00000228327, CUTC, DHDDS, MEF2D, RAG1, UBA7, RIC8A, ENSG00000213160, STMN3, ACOX1,
MRFAP1L2, TAS1R1, WDR70, AC078852.2, CRYM, ZNF783, ENSG00000228201, SNF8, TEFM, AC017100.1, ENSG00000263585, ENSG00000255145, AC134349.1, NLK, DNAJA2-DT, OSER1, ENSG00000229766, RPS15A, FBXW5, ABCC12, SDHA, RBM14, FAM120B, OTUD7B, ACVR1B,
PDE4DIPP6, AARS2, FBXO4, ZNF773, ZNF706, MUS81, UNK, BARHL1, AC024267.6, AC010997.3, GINM1, TENT2, CYP39A1, ZCCHC24, CYB5B, TRAPPC12, ENSG00000260249, ZDHHC2, OVOS2P, VTI1B, ENSG00000279713, C20orf96, LINC00886, LRRC8D, TRMO,
LINC02366, ERH, TMEM150A, WNT1, ATL3, WBP4, EFHD1, AC012313.9, MAGOH, ENSG00000267827, OCRL, CNNM2, CCZ1P1, ATP8B2, ACSL4, TAB2, TXNL4A, LMBR1, AC104695.4, DCP1A, SERINC1, CRTC2, PGK1, CKLF, MFSD1,
HPS4, FANCM, EIF4EBP3, AL627230.4, GYS1, AC078850.2, TTF2, RNU2-63P, GOLGA7, SPIN3, BCAR3, STEAP3, ARHGAP25, ENSG00000223768, SLC25A37, RNF103-CHMP3, RNU6-883P, LOC388282, IL6ST-DT, CSNK1E, INPPL1, ZNF605, ENSG00000256950, STXBP3, TM9SF1,
AP001437.1, VAMP3, MRPL3, MTPN, C5AR1, TBC1D16, IL17RB, BCAM, RC3H1-DT, EPS8L2, ACBD5, AC011374.1, KRT8, MTUS1-DT, HTT, TRIM52, ZNF282, RHOA, ENSG00000269476, ENSG00000256594, MYG1, AC007950.2, RNF169, SNHG32, GHDC,
VWA8, GNL1, LIMS1, LMNB1-DT, YAP1-DT, RSPH3, HDGF, CEP250, ENSG00000214900, ENSG00000181222, CTTN, SNX2, ZMIZ1, PIN1, TRIR, EXTL3, U47924.1, DDAH2, KYAT3, LAMP2, ASXL1, APOLD1, JDP2, CST3, MTPAP,
PRKAB2, PARP12, PROX1-AS1, ENSG00000139323, BCL2L13, TLE3, SMIM5, UNC80, CFAP54, DOK3, SEPTIN5, RN7SL521P, SNORD25, MED20, ENSG00000213204, ITGA5, NEURL3, PRKDC, NFIB, BICD2, UPP1, FAF2, GPRIN1, RNA5SP158, ENSG00000255992,
LRRC27, PMS2P4, ENSG00000163602, NIPAL3, OBSL1, FANCG, AC068418.1, MARCHF6-DT, HMGN1, PALB2, NECTIN1, POLR1F, MYOM3, E2F5, CNOT8, CLK2, SYMPK, TOMM6, PPIAP68, VARS2, ATP6V1G2, TMEM120A, SARS2, TOP3B, AC010336.1,
UBE2Q1, FAM86B3P, SMARCD2, DCUN1D5, ENSG00000259164, ZNF596, PTCD1, SLEAR, ENSG00000237301, WIZ, TGIF1, DNA2, ENSG00000264630, ZNF212, LOC105372480, LIMK1, ZFP28-DT, ATF7IP, MISFA, POLR3C, INTS5, ENSG00000273084, RNFT2, YPEL1, TUT7,
GLI4, BLMH, PLPP6, RPLP2, SORBS3, ENSG00000230530, FIZ1, AC125494.1, PRKCZ, ZNF205, NNT, ENSG00000254732, MID1IP1, CHI3L2, AC091062.1, ARHGEF25, ADPRS, UBFD1, TENT4B, ZSCAN26, TMEM167B, CMTM3, LRRD1, SLC50A1, APOL1,
LIN9, STAT2, SH2D6, ZNF251, GALC, AC073389.1, GLIS2, MYLIP, IGHM, RNF138, PSMD6, DYNC1LI1, ASAH1, RPL23AP21, INKA2-AS1, NUB1, ELK1, SDE2, TRIM15, AC016876.3, G3BP2, NDUFC2, CEACAM1, AUP1, PPT2,
ENSG00000227775, CCDC7, THAP12, ADGB-DT, ENSG00000276805, VAPA, PPAN, NDUFAF4, HAAO, ZNF302, POM121C, ENSG00000251026, AL353708.3, ENSG00000267530, KIF11, RILPL1, ENSG00000259347, OLIG1, ENSG00000234233, PJVK, UBE2G1, SULF2, DSE, CLOCK, JUP,
TARDBP, AC117394.2, LINC00485, PRRC2B, ENSG00000260018, ENSG00000260420, ENSG00000272172, MED18, KDM3B, REXO5, CALD1, ENSG00000262879, RAI14, SNX15, ATP8B1-AS1, NRG2, ARHGDIA, GINS3, EZR-AS1, KLHL20, PRKCH, ENSG00000259054, CILP, SOX8, DHRS2,
PTGES2-DT, DCAF13, SCRIB, FBXW9, MOSPD2, ELAC2, PFKFB4, LOC124900339, SLC35G2, ZNF692-DT, WSB1, SCYL2, RHOC, FOXJ3, GPR85, SSTR5, GAPDH, MOV10, PTPRN2, PRIM2, ENSG00000267191, AGRN, AC012506.2, SEMA3G, BORCS5,
ENSG00000254929, MYADM, BUB1, ENSG00000255966, PELP1, CKS1B, RPSAP31, ITGA10, ERLEC1, ZNF532, APBB2, ACRBP, FAM162B, LINC02352, ISLR2, CNBD2, ENSG00000272916, MIR1915, PTRH1, YDJC, ATP2C1, NKAPP1, VPS25, SLC30A6, ANP32E,
PHYHIPL, AC132872.1, LYPLAL1-DT, JADE1, TMEM63A, INO80, RPL26L1, PSMB5, PGAP3, RN7SKP114, CCDC43, LINC00112, SLC41A3-AS1, GLRA1, ENSG00000267179, PKDCC, ZNF436-AS1, AC027601.3, MISO1, ENSG00000271853, ANKRD39, MATR3, ALKBH3-AS1, SP140L, TNRC18,
TNS3, PPME1, MVD, LINC01124, SH3BGRL3, ADD1, SCN4A, ENSG00000224786, CPNE8, ENSG00000198106, ENSG00000257839, GRM2, PSMF1, ILK, TIGD1, DNAJA1, HLCS-AS1, CHMP6, AP1B1, PFDN5, GNPNAT1, GLRA2, ENSG00000275294, LBX1-AS1, ELL2,
SCRN3, SAP30, BRF2, C17orf58, AC087289.2, TAF5L, HSD11B2, TTPAL, ENSG00000246263, CNP, SIDT2, VDAC2, RANBP2, INPP5A, RAD9B, PIGH, USP39, LOC124904695, ZNF410, SAT2, USF3, RASL11A, HNRNPDL, CLK3, AC008750.5,
AC027801.1, WHRN, NCOA3, PCIF1, GPR162, SNX18, MIR933, VPS72, GLG1, ME1, AAAS, ENSG00000253549, TPM3, SFTA2, TTC13, PROZ, ENSG00000253477, CAPG, MOV10L1, GADD45B, CXXC1, EME1, BRD2, DDIT3, MLLT6,
ZNF33A, AC113398.2, UPF2, ENSG00000255198, EAPP, MED15, RTTN, PAWR, FKTN, AL117335.1, ENSG00000267778, TTLL9, TMEM242, AC021594.2, CARD19, AL139412.1, ACVR1, KHK, CUL2, WAC, MED22, GLI1, ZNF451, MDN1, KIF16B,
B3GAT3, KCTD10, ENPP3, CGGBP1, PPM1J, ENSG00000111850, ZSWIM6, TCTN1, RRM2B, CD2AP, STYXL1, WDR7, VDAC1P13, DCTN2, DVL2, KIFC2, MIR3195, FRS2, KAT2B, DPP8, SPHK2, PRKAB1-AS1, ATIC, ZNF17, SEC61G,
TMEM198, H1-4, IGFALS, NR4A1, LUC7L3, RAB11B-AS1, CUX1, TXNRD3, RNF103, ZNF746, BCDIN3D, LOC124902860, PRPH, C21orf58, PDE11A, TOR1A, MAP3K10, TYRO3, PALM, CCDC34, ENSG00000279692, CYB5D1, COX7A2L, CAMSAP1, ZBTB1,
ZNF491, CCDC88A, MAP2K3, MIATNB, ENSG00000258504, SLC3A2, RF02164, ATP6V0D1-DT, WNK1, MAPK6-DT, ASTN2, AC008443.4, ARV1, TUFT1, CDR2, ATXN7L2, COQ4, C2CD3, SLC12A6, FSD1L, NDUFS7, ENSG00000256861, GNB1, AC120498.9, MRPL38,
SNHG1, ENSG00000256028, POLR1H, SPTBN4, RNA5SP490, AL139424.1, INHA, MXRA7, PIK3AP1, OLFM2, ARHGAP28, SMIM12, BRAT1, ERF, ESRP2, PLEKHA7, RTKN, SUPT7L, CCDC149, SMPD3, AL354707.1, MTMR9, MAML2, MIR4766, LRG1,
TRIM33, STUM, GVQW3, NXF1, AGPS-DT, ARMC1, ASF1A, BAIAP2L1, ZDHHC21, ENSG00000282988, SLC1A4, TRIB3, ENSG00000226747, NUP35, KLHDC2, NUP37, TMEM60, ARHGEF2-AS1, ZSCAN12, ENSG00000228918, VPS29, AC048341.2, H2BC17, AC233280.1, DBF4B,
ZNF436, RNF113A, JAM3, H4C11, CRABP2, ALKBH3, HMOX1, SNHG12, ZBTB42, HSP90B1, ANAPC16, RPL32, AL355482.1, VWA5A, DNPH1, TOR4A, NDST2, C1orf105, RNU6-1276P, KIF18B, FASTKD2, FXYD6, ENSG00000259579, GPNMB, MAPK8IP3,
CETN3-AS1, PTAR1, VPS37D, PPFIA3, ENSG00000245322, ROR1, SPRTN, ACTL6B, ENSG00000283549, SACK1D, NUDT8, RPL10A, KIF27, ENSG00000236527, GNAI3, HEPH, TPT1, NFE2L2, ENSG00000223725, TLE1-DT, SNAP23, ARFGAP3, GPRC5C, ZNF25, ERCC1,
H3P1, ENSG00000228839, RPL6, ENSG00000258924, LOC105375070, SIRPA, AL513211.1, STOML2, MYL6B, ENSG00000250115, AC005280.1, ENSG00000261717, ENSG00000279283, ELOVL2-AS1, PRDX1, AC084864.1, ARID5A, NPL, ASB6, CCT2, FGFR1, DDX46, PIGW, GTPBP2, ZNF180,
UBR1, MTRES1, GLE1, MPLKIP, AC004147.1, FMC1-LUC7L2, MED4, MIS18BP1, KRAS, NSUN4, DHX36, TMEM106C, AL161669.3, SLC22A25, SAYSD1, ENSG00000272896, PPP1R16B, ZNF519, CHMP7, CAMK2N1, STARD6, CMTM8, ZC2HC1A, ENSG00000247570, ZYX,
CELF3, ENSG00000279988, ZG16B, ENSG00000280778, PTPN23, UBE2F-SCLY, GOLGA4, TRIM9, PPP1R35-AS1, CLPX, ACOT7, NABP1, LOC105371789, ZNF248, CNPPD1, ZSCAN29, PPP2CB, KDM5B, ENTPD1-AS1, DDX11L10, FAU, KRT77, TANGO6, STAG3L5P, SNHG20,
EIF2A, OSBPL8, ENSG00000238150, CRB1, ZFAND3, SLC35H1, ALDH2, NUP107, ADAT3, MAPK8IP1, AL009181.1, POLG2, SCN1B, H3P41, ATP5MC2, POLR2E, ULK1, MIR5091, ZNF608, TIPIN, ABCB10, PIM3, AXIN1, DNAJB11, IFT52,
ZFP30, URB1, CAMK2G, VDAC1, KCTD20, HASPIN, ENSG00000266304, SERTAD2, ENSG00000239995, MORF4L2, NEDD4, DACT3, MARCHF2, IGFBP3, EFNB2, CDH23, ELP1, FSIP2, RETSAT, MGAT2, EPB41L4B, TAGAP-AS1, PON3, ZBED6, RING1,
TUBB4B, PFN1, ARRB2, LARP7, PCBP4, SMARCA2, DEDD2, SUN2, AC127024.2, SND1, AL731684.1, S100Z, MLF2, AC093904.1, RARS1, STAT6, COL6A5, CLDN15, ENSG00000224988, DGAT2-DT, AC090826.2, ARHGEF26-AS1, PXK, LINC02093, UBXN2B,
TLK2, DCP1B, PRICKLE1, AL138762.1, DGKZ, MKRN2, KCNK12, DAZAP1, ENDOG, ARHGEF1, CARS2, NIBAN1, RAB18, ATOSB, CSGALNACT2, NARF-AS2, GLCE, RGS3, RSBN1, AC008734.2, DOCK4, TDRKH, BCKDK, MAP4K3, TMEM44,
PBX1, DMBX1, CCDC121, CFAP221, CCDC137P1, SEC14L4, C1orf159, ABR, RABL2B, ENSG00000281311, ACTR3C, PTBP3, RNF43, LINC01750, EFNA3, TMEM214, RN7SL698P, TRAM1, NDUFAB1, CCDC15, AL663074.1, LINC01547, DIXDC1, GPR137, TAMM41,
H2BC7, APOBEC3D, BBS5, ENSG00000196295, AC087521.3, NDUFAF3, DNAAF11, CNPY4, DHTKD1, LOC93429, PPP1R9A, AHRR, TRIP13, ENSG00000280247, GCDH, UBE2A, RNF19A, ZC3H4, AC004584.3, TMT1B, GTF3C6, COLGALT1, SLC35B1, ARHGAP22, CREBL2,
GPAT3, LENG8, EBLN3P, AC004771.4, GIN1, CSRNP2, AKAP12, ENSG00000227110, RBFOX2, CSGALNACT2-DT, THSD4, MOB3C, RIN1, DONSON, AP000474.1, TRAM2-AS1, EEPD1, SF3A3, TTL, HNMT, TRIM6-TRIM34, B3GALNT2, FCGRT, TSSK3, SYN1,
ANK1, AL034548.1, PAK1, CISD1, LSM6, AKAP10, IL17RC, AKIRIN2, HLA-DMA, C11orf68, FOXL1, ENSG00000248925, PCTP, PLD6, CKAP5, ISY1, TBL3, CYP19A1, ENSG00000272752, SMAD5, ENSG00000245552, SLC30A6-DT, SDF4, MAN1A2, TRIM11,
COPS8-DT, ILF2, MCM10, RPL23AP77, LOC100128770, CSPP1, SMG1P3, CZIB-DT, MPP1, LOC124905134, FBRS, PCDHGA10, ENSG00000227540, FXR2, RN7SL444P, CCDC106, ENSG00000258230, WDR83OS, WDR77, DNTTIP1, CDC6, PRICKLE3, RNU1-19P, LPCAT4, CRY2,
ENSG00000259363, RPS27L, LOC102724877, RN7SKP152, CAMSAP2, MYO5B, LIX1L-AS1, MRPL57, RGN, NKRF, IRF2-DT, CTSA, NUAK2, VPS13B-DT, PRSS30P, CARS1, ZBTB41, ENSG00000238132, C12orf75, GARNL3, MLXIP, PUSL1, ENSG00000181135, HCG15, STX10,
GCAT, STK17B, ENSG00000283515, BRSK1, FAM157A, PRKACA, EXOC3L4, CDC20-DT, FOXN3-AS1, GLYCTK, TAB3, CDK4, NEIL2, RLF, ZNF280B, ENSG00000265758, NKX6-3, MYO15A, NMRAL1, ATP1B2, AC242426.3, DHODH, SURF2, NKAIN1, TMEM94,
IGSF10, ENSG00000275630, SPIRE2, TMEM41B, PARP1, PROSER2-AS1, ONECUT1, RORA-AS1, ART1, WRNIP1, DMTF1-AS1, ALAS1, ITFG1, ABHD6, NUP160, IGKV6D-41, ENSG00000279753, UGT2A3, ATP6V0A2, OSCP1, ERO1B, GEMIN6, AC114489.1, URM1, ENSG00000261348,
SAR1A, LARGE1, RPA3, ZWILCH, ASAP3, NEK2, R3HCC1, NOMO2, BBS1, KRTCAP3, AC114271.1, VAMP1, DOLPP1, ENSG00000274430, ENSG00000260774, ADAT2, SRSF10, MAGI2-AS3, CDC25A, CDKN2C, DERL2, PPP6C, ATG9A, TTC32, CHMP2A,
RCCD1, CD59, UBL7, PAXBP1-AS1, CGRRF1, SKA3, CSMD1, UTP6, AP001363.2, STT3A, PDS5A, APOC3, RMDN2, SYS1, KCNB1, MAP2K5-DT, LAMTOR5, PTGES3L, GLDC, CCDC6, RNF31, RNU5F-1, HIP1, LOC400622, SMIM10L2B,
FAM234B, ENSG00000259349, GTF2IP12, HNRNPL, DERL3, TMEM39B, BUD13, ENSG00000198948, RIPK4, POLD1, TRAPPC3, ENSG00000248461, TMCO1, RNU2-52P, CYB561D1, HIBADH, USP21, HADHB, DYNC1H1, ARHGEF39, GTF2H4, OLFM1, RC3H1, SSU72, ZNF784,
SNORA26, ZNF878, SLTM, FAM21EP, CFAP161, AC027279.2, GNG5, TGFBI, PUS10, PEX11B, YWHAH-AS1, CNOT10, CFAP119, LOC105369167, PCDHGA2, TFIP11-DT, FERMT2, HYPK, AC008280.3, TMEM121, LOC100287148, ACTN1, AADAT, C1orf54, IFT74,
BAMBI, NUDT1, INKA2, SPOPL, ENSG00000279063, BOLA3, ZFYVE1, GLYATL1, PCDHGA11, RPS8, CCT4, NYAP1, MIS12, MXD4, KMT2C, EIF6, UNC5CL, AC009133.4, GSEC, UBC, ADAM15, CHEK1, CYBRD1, SH2B3, PODXL2,
AC011815.1, ENSG00000259066, PHF20, COMMD4, CFAP298, HOXB9, ENSG00000280987, TESK1, TST, DSCAML1, TTC3, DICER1-AS1, MRPS31, EFNA4, PNCK, WDR18, GRPEL2, SSUH2, HLTF-AS1, SMG1, ABCF3, DHRS4, WASHC2A, RBM14-RBM4, DNMT3A,
IBTK, AAK1, STXBP2, SYNCRIP, VPS51, LRRC8B, JAGN1, GJC2, STAU2, ZNF319, POLDIP3, AP5S1, RIT1, MMP15, ENSG00000229143, TBC1D4, AKAIN1, DNAI4, RPS2P36, GRK4, LMTK3, ACCS, AL354861.3, OGFOD3, TTC17,
CASS4, SLC35E1, LOC105372295, CILK1, PHTF2, L3MBTL3, PSMB9, OXTR, MRPS7, ENSG00000272459, ENSG00000233806, ENSG00000174840, CEP128, SS18, RNASET2, TTI2, ITGB2, B4GAT1-DT, ACSS2, TBL1X, AC127002.2, SNORD12C, THBS4-AS1, LMO2, TOP1,
DNAJA2, RELB, RB1CC1, RAB13, RNA5SP146, NUDT3, ZGPAT, ENSG00000234159, CT62, ENSG00000267001, PIK3R3, RAB6A, KIF9, SLC14A2, EVL, ACADSB, TMEM205, DUT-AS1, RPP40, HAR1B, SNHG7, FAM20A, TSHZ3, TRMU, AC008735.2,
TMEM14B, ENSG00000236514, CDK5RAP2, ERP29, DNAJC2, FASN, TRIP4, RAB35, INTS2, PRO1804, SRCIN1, RHCE, PKP4, ENSG00000271380, NPRL3, PTGR1, ENSG00000273025, LOC105376060, LRP4-AS1, PRKCB, USP30, STAG1-DT, CCDC25, HOXA6, RAPH1,
ITGA9, TIPRL, AC069185.1, SMIM14, AC104187.1, TMA7B, ZNF263, DYNLRB2, HAUS5, HEXIM2, TRAPPC6B, CREBRF, EXOC7, PPP4R3A, AL008635.1, RPL22, RPL9P14, SUPT5H, MTRF1L, ENSG00000172014, CPB2-AS1, AC027644.3, ZDHHC9, SLC17A6, PRRT1,
IVNS1ABP, SYNC, CCN2, LZTS3, ENSG00000255254, AC005828.3, LRRC37A3, ENSG00000279799, KLRK1-AS1, RBX1, METTL6, TRIM29, ENSG00000235084, SRR, SLC12A5-AS1, GDNF, NOL3, HERPUD2, CABP1-DT, HISLA, RNF166, PJA2, ENSG00000233825, TRIM24, PIGM,
LINC02356, GCC1, HSF2BP, ZNF844, SUMO1, ENSG00000267750, ITFG2-AS1, ATXN10, ZNF397, MMRN1, MGAT1, TYW1, HEBP2, WASL, LCOR, MRPS17, UCP2, ZCCHC9, RNF187, CENPS, LITAF, ADH5, SEC14L1, ENSG00000203546, CRACR2B,
LOC101929488, RNF34, HDAC11, RNU5B-1, MYCBP2-AS1, POLQ, ITGB1-DT, LINC01586, NUMA1, NR2F2-AS1, OXNAD1, TLCD2, KDELR2, CSTB, TRIP12, ENSG00000257921, ALS2, LPGAT1, ENSG00000267335, TRAPPC1, NADK2, CWC22, CAMKMT, BTK, AC005972.3,
POLE, MED10, ARL5B, Y_RNA, ENSG00000280187, C3orf86P, ENSG00000225511, GOLGA1, TF, KHDRBS1, TP53I11, PRELID2, DDOST, ZBED5, DOK4, EEF1B2, PAIP1, UTP3, SYT17, LGI4, AC069213.1, VPS36, ENSG00000158169, DPCD, GOLM2,
BMF, PPT2-EGFL8, ABITRAM, TPD52L2, UBE2Z, ENSG00000282827, AL392046.1, CCNJL, ADAMTSL5, EEF1A1P23, TCF4, TSN, MZT2B, RNU6-9, MIMT1, MIR567, MSL1, SPACA3, ABRAXAS2, SPRED1, MBTPS2, UHRF1, EIF4E2, GPAT4, PIGO,
ENSG00000272410, ID1, LRSAM1, ADCY7, THAP1, SLC25A19, HIPK1, PRR5, AC016405.2, DTYMK, XKR8, ALG11, VPS50, NOL7, TOMM20L, TTC4, HAUS1, HINT3, VCPKMT, GBA1, ENSG00000224669, ABTB2, PIAS3, ZNF250, API5,
CDK5RAP3, NLRC5, PEX12, CCDC97, BBOX1, PECR, FAM78B, CENPQ, CDCA5, ZNF564, TOR2A, LINC00869, DNASE1, TMED7, ZNF581, ARAP1, PPID, FAM174C, GGACT, HCRTR1, GPX1, PRMT7, RPIA, SARAF, SERINC2,
COX17, KLHL18, LAP3, RCOR2, SLC8B1, SAMM50, CTNNA1, DIP2A, KLF11, TMPPE, HSPA9, AP000769.2, LOC102724135, CIPC, ENSG00000203321, GTF2H2C, C17orf75, EBAG9, PDCL, ENSG00000223745, ENSG00000260430, ENSG00000262001, OGFOD2, SSBP1, GPR137C,
AUNIP, MIMS1, ZNF621, PRDM8, CERCAM, PUM3, ENSG00000279114, BMP1, PBRM1, ECI1, ENSG00000237601, MIR3185, SNTB2, PEDS1-UBE2V1, ENSG00000230385, ENSG00000273734, FAM133B, ENSG00000259003, TRMT11, SLC27A2, PRC1, ATG2A, NRP1, LMF1, SEPTIN2,
LMNA, ACSS3, NOAZFP, AC005256.1, MORF4L1, BOD1L1, GRK6, MFSD8, LINC02614, ALB, NPTN, ZNF510, AC099524.1, SATL1, ATPAF1, AGFG2, RUVBL2, BCAT1, ATG4B, DOCK2, AMN1, ZNF232-AS1, DHX35, AJAP1, ENSG00000254275,
ENSG00000267385, USP42, CHST8, EVI5, TMEM87B, TRMT10C, LIN7B, FOXO3, DPP3, PARK7, SORD2P, ENSG00000228323, ENSG00000259826, NMNAT3, DCAF15, PRLHR, SEC13, ENSG00000250914, AC013546.1, PLEKHG2, RPS12, ENSG00000224579, MAML1, ENSG00000105793, PDGFRB,
TSSK6, PLRG1, AMOTL2, NCSTN, SAV1, GPBP1L1, HDDC3, PRIM1, SLC35A3, VAV2, ZNF833P, MTX2, ARHGAP1, ZNF879, SURF4, EPS15-AS1, MIR4757, MIR4487, SYCP2, RNU1-8P, SC5D, SCFD1, GSTM4, ENSG00000269580, RBL1,
RNA5SP456, ICAM5, PLEKHA6, CA13, SIRT5, GCFC2, CACNB3, SRRM1, STAR, RPL36A-HNRNPH2, METAP2, LINC02028, ENSG00000227790, HHATL, WDR12, TRPM4, AC051619.8, SEZ6L2, RUSF1-DT, S100A11, EGR1, SLC9A5, AHCY, KLF13, TBPL1
